Organism: Danio rerio
Source: Gene Ontology annotations
Aspect: biological process
Evidence codes: IBA biological aspect of ancestor

Genes annotated directly (1):
- pomcb (proopiomelanocortin b): involved in, IBA

Further genes annotated to more specific terms (36):
- adcy3a (adenylate cyclase 3a)
- adcy5 (adenylate cyclase 5)
- arl6 (ARF like GTPase 6)
- atp6ap1b (ATPase H+ transporting accessory protein 1b)
- atp6v0d1 (ATPase H+ transporting V0 subunit d1)
- bbip1 (BBSome interacting protein 1)
- bbs2 (Bardet-Biedl syndrome 2)
- bbs4 (Bardet-Biedl syndrome 4)
- bbs5 (Bardet-Biedl syndrome 5)
- bloc1s6 (biogenesis of lysosomal organelles complex 1 subunit 6)
- cep131 (centrosomal protein 131)
- cfap418 (cilia and flagella associated protein 418)
- gpr143 (G protein-coupled receptor 143)
- hps1 (HPS1 biogenesis of lysosomal organelles complex 3 subunit 1)
- ift122 (intraflagellar transport 122 homolog (Chlamydomonas))
- inpp5b (inositol polyphosphate-5-phosphatase B)
- inpp5e (inositol polyphosphate-5-phosphatase E)
- ippk (inositol-pentakisphosphate 2-kinase)
- kcnj13 (potassium inwardly rectifying channel subfamily J member 13)
- mchr2b (melanin concentrating hormone receptor 2b)
- mkks (MKKS centrosomal shuttling protein)
- mlpha (melanophilin a)
- nsfa (N-ethylmaleimide-sensitive factor a)
- nsfb (N-ethylmaleimide-sensitive factor b)
- ocrl (OCRL inositol polyphosphate-5-phosphatase)
- pikfyve (phosphoinositide kinase, FYVE finger containing)
- pmela (premelanosome protein a)
- prickle2b (prickle homolog 2b)
- rab11a (RAB11a, member RAS oncogene family)
- rab3ip (RAB3A interacting protein (rabin3))
- smtlb (somatolactin beta)
- ttc8 (tetratricopeptide repeat domain 8)
- tyr (tyrosinase)
- tyrp1a (tyrosinase-related protein 1a)
- vps18 (VPS18 core subunit of CORVET and HOPS complexes)
- zgc:91968 (zgc:91968)

GO term: cellular pigmentation
The deposition or aggregation of coloring matter in a cell.
Identifier: GO:0033059
Parent terms: is a cellular process; is a pigmentation
Child terms with annotated genes: cellular pigment accumulation (2); pigment granule organization (8); pigment granule localization (26)
